microRNA set: mitochondrial RNA metabolic process (GO:0000959)
Species: Homo sapiens
Database: miEAA, GO Annotations indirect mature

microRNAs (3):
hsa-miR-155-5p, hsa-miR-16-5p, hsa-miR-23a-3p
